# autosomal recessive nonsyndromic deafness 106

Organism: Danio rerio
Source: Alliance of Genome Resources disease annotations
Evidence codes: IEA electronic annotation

An autosomal recessive nonsyndromic deafness that has material basis in homozygous mutation in the EPS8L2 gene on chromosome 11p15.

Associated genes (2):
- eps8b (epidermal growth factor receptor pathway substrate 8b): implicated via orthology, IEA based on EPS8L2 (Hsa)
- eps8l2 (EPS8 signaling adaptor L2): implicated via orthology, IEA based on EPS8L2 (Hsa)

Identifier: DOID:0080261
Synonyms: autosomal recessive deafness 106; DFNB106; EPS8L2-related condition; EPS8L2-related disorders; hearing loss, autosomal recessive 106
Parent terms: is a autosomal recessive nonsyndromic deafness
